GO term: meiotic nuclear membrane microtubule tethering complex
Species: Macaca mulatta
Database: Gene Ontology annotations
Description: A nuclear membrane protein complex which connects the nuclear outer and inner membranes together, and links links the nuclear lumen to cytoplasmic microtubules during meiosis.
Identifier: GO:0034993
Synonyms: LINC complex; LInker of Nucleoskeleton and Cytoskeleton complex; SUN-KASH complex
Parent terms: is a nuclear membrane microtubule tethering complex; part of microtubule organizing center attachment site
Aspect: cellular component
Evidence codes: IBA biological aspect of ancestor; IEA electronic annotation

Genes annotated directly (12):
- SUN2 (Sad1 and UNC84 domain containing 2): part of, IEA; IBA
- SPAG4 (sperm associated antigen 4): part of, IBA
- IRAG2 (inositol 1,4,5-triphosphate receptor associated 2): part of, IEA
- SYNE4 (spectrin repeat containing nuclear envelope family member 4): part of, IBA; IEA
- SYNE2 (spectrin repeat containing nuclear envelope protein 2): part of, IEA
- SUN3 (Sad1 and UNC84 domain containing 3): part of, IBA; IEA
- SUN5 (Sad1 and UNC84 domain containing 5): part of, IBA
- SYNE3 (spectrin repeat containing nuclear envelope family member 3): part of, IBA; IEA
- SYNE1 (spectrin repeat containing nuclear envelope protein 1): part of, IEA
- KASH5 (KASH domain containing 5): part of, IEA; IBA
- SUN1 (Sad1 and UNC84 domain containing 1): part of, IEA; IBA
- CLMN (calmin): part of, IBA
